Gene list: GOMF_EXONUCLEASE_ACTIVITY
Species: Mus musculus
Database: MSigDB 2026.2.Mm, GO molecular function
Description: exonuclease activity
Exact source: GO:0004527

Members (74):
Exd2, Pole, Exo5, Rexo4, Cpsf3, Exosc10, Mre11a, Noct, Eri1, Dis3l, Cnot7, Enpp3, Dxo, Cnot1, Toe1, Parn, Pld3, Mgme1, Enpp2, Trex1, Dcp2, Polg, Pde12, Dclre1b, Myg1,
Eri2, Trir, Pnpt1, Rexo2, Cnot6, Apex1, Nme5, Rexo1, Isg20l2, Aen, Pan3, Nme7, Cnot2, Pan2, Nme8, Rad9a, Nme1, Trex2, Dis3l2, Rad50, Usb1, Fen1, Helz2, Cnot8, Dclre1c,
Polrmt, Rexo5, Dis3, Tatdn1, Pnldc1, Wrn, Xrn2, Zc3h12a, Aplf, Fan1, Eri3, Exog, Meiob, Xrn1, Enpp1, Pld4, Exo1, Tatdn3, Dclre1a, Supv3l1, Pold1, Cnot6l, Apex2, Isg20
